microRNA: hsa-miR-196a-1-3p
Species: Homo sapiens
Database: DIANA-TarBase v9

Targets supported by HITS-CLIP (1):
SETX
